Organism: Mus musculus
Source: Rat Genome Database disease ontology annotations
Evidence codes: IAGP association of genotype and phenotype; ISO sequence orthology

Genes annotated directly (1):
- Nhs (NHS actin remodeling regulator): IAGP from MouseDO; ISO from CTD; ISO from OMIM; 2 more

Disease: Nance-Horan syndrome
A syndrome that has material basis in mutation in the NHS gene on chromosome Xp22 and is characterized by congenital cataract leading to profound vision loss, characteristic dysmorphic features and dental anomalies.
Identifier: DOID:0060599
Synonyms: cataract-dental syndrome; Mesiodens-Cataract syndrome; NHS; X-linked cataract, with Hutchinsonian teeth
Parent terms: is a X-linked dominant disease; is a syndrome; is a cataract; is a Tooth Abnormalities
